multinuclear osteoclast differentiation
Macaca mulatta, Gene Ontology annotations

The process in which a relatively unspecialized monocyte acquires the specialized features of a multinuclear osteoclast. An osteoclast is a specialized phagocytic cell associated with the absorption and removal of the mineralized matrix of bone tissue.

Identifier: GO:0072674
Parent terms: is a osteoclast differentiation
Child terms with annotated genes: osteoclast fusion (4)
Aspect: biological process
Evidence codes: IBA biological aspect of ancestor

Genes annotated directly (1):
- TNFRSF11A (TNF receptor superfamily member 11a): involved in, IBA

Further genes annotated to more specific terms (4):
TCTA, SH3PXD2A, CD81, DCSTAMP
